Organism: Homo sapiens
Source: Harmonizome dataset NURSA Protein-Protein Interactions
Set type: interacting protein
Association: protein-protein associations by co-occurrence of proteins in complexes recovered using IP-MS
Measurement: protein complex by immuno-precipitation followed by mass spectrometry

Genes (7):
AFF4, AFF1, MLLT1, MLLT3, CCNT1, ASAP2, EAF1

Set: ELL2
elongation factor, RNA polymerase II, 2.  (NCBI Entrez Gene Database, 22936)
Link: http://www.ncbi.nlm.nih.gov/gene/22936
